Disease: Question Mark Ears, Isolated
Species: Homo sapiens
Database: Rat Genome Database disease ontology annotations
Identifier: DOID:9001090
Synonyms: AURICULAR CLEFT, CONGENITAL; COSMAN DEFORMITY OF THE AURICLE; EARS, PROMINENT AND CONSTRICTED; QME
Parent terms: is a auditory system disease
Evidence codes: IAGP association of genotype and phenotype

Genes annotated directly (1):
- EDN1 (endothelin 1): IAGP from ClinVar; IAGP from OMIM; IAGP from ClinVar PMID:28492532
